Organism: Drosophila melanogaster
Source: FlyEnrichr library GO Biological Process 2018
Set type: genes annotated to a Gene Ontology biological process

Genes (28):
Blos1 CG18659 dor Dysb ex Exo84 Hrs IKKepsilon Mer mop mtm nuf Pldn Rab11 Rab35 Rho1 Sbf scat Sec15 Sec5 Sec6 Snx3 mTor Ubc6 Vps50
Vps51 Vps52 Vps53

Gene list: endocytic recycling (GO:0032456)
